positive regulation of osteoclast differentiation
Rattus norvegicus, Gene Ontology annotations

Any process that activates or increases the frequency, rate or extent of osteoclast differentiation.

Identifier: GO:0045672
Synonyms: up regulation of osteoclast differentiation; up-regulation of osteoclast differentiation; upregulation of osteoclast differentiation
Parent terms: is a positive regulation of myeloid leukocyte differentiation; is a regulation of osteoclast differentiation
Regulates: positively regulates osteoclast differentiation
Child terms with annotated genes: positive regulation of osteoclast development (5)
Aspect: biological process
Evidence codes: IBA biological aspect of ancestor; IDA direct assay; IEA electronic annotation; IMP mutant phenotype; ISO sequence orthology; ISS sequence or structural similarity

Genes annotated directly (12):
- Ccl3 (C-C motif chemokine ligand 3): involved in, IDA PMID:9920817
- Pou4f2 (POU class 4 homeobox 2): involved in, ISS; IEA; ISO
- Ca2 (carbonic anhydrase 2): involved in, IMP PMID:10523502
- Ccl5 (C-C motif chemokine ligand 5): involved in, IDA PMID:9920817
- Ccl9 (C-C motif chemokine ligand 9): involved in, IMP PMID:16304045
- LOC120098270 (transmembrane protein 64-like): involved in, IBA
- Csf1r (colony stimulating factor 1 receptor): involved in, IMP PMID:17121910
- Tnfsf11 (TNF superfamily member 11): acts upstream of or within, ISO | involved in, IMP PMID:11092398; IBA; IEA; ISO
- Pou4f1 (POU class 4 homeobox 1): involved in, ISS; ISO
- Gsk3b (glycogen synthase kinase 3 beta): involved in, IMP PMID:28731198
- Ppp3ca (protein phosphatase 3 catalytic subunit alpha): involved in, ISS; ISO
- Csf1 (colony stimulating factor 1): acts upstream of or within, ISO | involved in, ISO

Genes annotated directly: acts upstream of or within, ISO (7):
Asxl2 Creb1 Fos Gnas Il20 Klf10 Tmem64

Genes annotated directly: involved in, ISO (12):
- Rptor (regulatory associated protein of MTOR, complex 1)
- Il17a (interleukin 17A)
- Traf6 (TNF receptor associated factor 6)
- Rab44 (RAB44, member RAS oncogene family)
- Eeig1 (estrogen-induced osteoclastogenesis regulator 1)
- Ifng (interferon gamma)
- Tm4sf19 (transmembrane 4 L six family member 19)
- Notch2 (notch receptor 2)
- Ccr1 (C-C motif chemokine receptor 1)
- Trem2 (triggering receptor expressed on myeloid cells 2)
- Nedd9 (neural precursor cell expressed, developmentally down-regulated 9)
- Ppargc1b (PPARG coactivator 1 beta)

Genes annotated directly: involved in, IEA; ISO (7):
Coro1c, Il23a, Il12b, Tnfrsf11a, Dlk1, Tnf, Ocstamp

Further genes annotated to more specific terms (4):
- Gpr68 (G protein-coupled receptor 68)
- Ninj1 (ninjurin 1)
- Slc9b2 (solute carrier family 9 member B2)
- Tyrobp (transmembrane immune signaling adaptor Tyrobp)
